# fatty acid transport

Organism: Aspergillus nidulans FGSC A4
Source: Gene Ontology annotations
Aspect: biological process
Evidence codes: IEA electronic annotation

The directed movement of fatty acids into, out of or within a cell, or between cells, by means of some agent such as a transporter or pore. Fatty acids are aliphatic monocarboxylic acids liberated from naturally occurring fats and oils by hydrolysis.

Genes annotated directly (1):
- pxa1 (putative peroxisomal ABC transporter (PXA1)): involved in, IEA

Further genes annotated to more specific terms (5):
- ANIA_08280 (medium-chain fatty acid-CoA ligase faaB)
- ANIA_05877 (long-chain fatty acid transporter fatB)
- ANIA_01014 (ATP-binding cassette long-chain fatty acid transporter PXA2)
- ANIA_06649 (long-chain fatty acid transporter fatC)
- ANIA_05192 (long-chain fatty acid transporter fatA)

Identifier: GO:0015908
Parent terms: is a lipid transport; is a monocarboxylic acid transport
Child terms with annotated genes: long-chain fatty acid transport (6); fatty acid transmembrane transport (3)
